Organism: Homo sapiens
Source: Enrichr library Orphanet Augmented 2021
Set type: genes associated with a disease
Resource: http://www.orphadata.org/

Genes (101):
GEMIN7 RPP30 INIP UTP18 MOCS3 POP4 BUB3 NME6 UTP6 NAIF1 TEFM PIGBOS1 DDX28 GPN1 EXOSC1 SSBP1 SNRNP40 PDCD2 CPSF3 BRAP PNO1 ABT1 RAN NUP88 PRPSAP2
POLE3 MRM2 CWF19L1 ANAPC7 VMA12 RPA2 NSL1 CDC123 GATC YEATS4 ZNF2 DBR1 NOL11 RPUSD3 YARS2 DYNC1LI1 CCDC77 PUS3 POLR1B ALKBH1 NUP37 FDXACB1 RNF34 CLP1 RHNO1
TOMM22 RPP38 MED6 COIL NIP7 LRR1 EIF4E2 ZNF689 XRN2 VPS33A ADSL HNRNPK MIS12 POLR3K EFTUD2 THG1L RABIF RAMAC PSMA5 CENPL DDX20 EXOSC3 RAE1 EIF2B1 GTF2E1
HNRNPC GTPBP8 CNOT10 COPS3 ISCA2 AIRIM EXOSC9 QTRT2 C12orf43 PRPF4 CSTF1 SMG8 HARBI1 DENR RBBP5 TUBD1 BLOC1S5 TAF5 SF3A3 TDP1 CIAPIN1 RPUSD2 TFAM TP53RK MRPL44
PRORP

Set: Mucopolysaccharidosis-like syndrome with congenital heart defects and hematopoietic disorders ORPHA:505248
